methylenetetrahydrofolate reductase (NADPH) activity
Schizosaccharomyces pombe, Gene Ontology annotations

Catalysis of the reaction: (6S)-5-methyl-5,6,7,8-tetrahydrofolate + NADP+ = (6R)-5,10-methylene-5,6,7,8-tetrahydrofolate + NADPH + H+.

Identifier: GO:0106313
Parent terms: is a methylenetetrahydrofolate reductase [NAD(P)H] activity
Aspect: molecular function
Evidence codes: IEA electronic annotation

Genes annotated directly (2):
- met11 (methylenetetrahydrofolate reductase Met11): enables, IEA
- met9 (methylenetetrahydrofolate reductase Met9): enables, IEA
